# yolk syncytial layer (part 1 of 2)

Organism: Danio rerio
Source: Alliance of Genome Resources curated wild-type expression
Aspect: zebrafish anatomy

Peripheral layer of the yolk cell including nuclei and non-yolky cytoplasm.

Genes expressed here (609):
- dkk1b: (Blastula:Sphere, RNA in situ) PMID:11044603; (Blastula:Sphere, RNA in situ) PMID:10625541
- slc40a1: (Segmentation:20-25 somites, RNA in situ); (Pharyngula:Prim-25, RNA in situ); 5 more
- tktb: (Gastrula:Germ-ring, RNA in situ); (Pharyngula:Prim-15, RNA in situ); 13 more
- sphk2: (Gastrula:Bud, RNA in situ) PMID:25907554; (Segmentation:20-25 somites, RNA in situ) PMID:25907554; 4 more
- im:7159451: (Pharyngula:High-pec, RNA in situ); (Segmentation:14-19 somites, RNA in situ); 4 more
- sb:cb176: (Segmentation:10-13 somites, RNA in situ); (Segmentation:26+ somites, RNA in situ); 7 more
- slc2a10: (Segmentation:20-25 somites, RNA in situ) PMID:21553381
- gpib: (Segmentation:5-9 somites, RNA in situ) PMID:19166981; (Blastula:Oblong, RNA in situ) PMID:19166981; 2 more
- atp6ap2: (Pharyngula:Prim-25, RNA in situ); (Pharyngula:Prim-15, RNA in situ); 3 more
- prkaa1: (Gastrula:75%-epiboly, RNA in situ); (Gastrula:Shield, RNA in situ); 4 more
- sb:cb963: (Pharyngula:Prim-25, RNA in situ); (Gastrula:Germ-ring, RNA in situ); 13 more
- ctss2.2: (Segmentation:14-19 somites, RNA in situ); (Gastrula:75%-epiboly, RNA in situ); 15 more
- slc7a6: (Gastrula:Shield, RNA in situ)
- tcn2: (Larval:Day 5, RNA in situ) PMID:30237171; (Segmentation:20-25 somites, RNA in situ); 7 more
- stra6: (Pharyngula:Prim-15, RNA in situ); (Pharyngula:Prim-25, RNA in situ); 3 more
- slc26a1: (Gastrula:50%-epiboly, RNA in situ); (Gastrula:Germ-ring, RNA in situ); 8 more
- elovl2: (Pharyngula:Prim-5, RNA in situ) PMID:19615462
- nucb2a: (Pharyngula:Prim-25, RNA in situ); (Pharyngula:Prim-15, RNA in situ); 3 more
- cyp2k16: (Pharyngula:Prim-5, RNA in situ); (Segmentation:20-25 somites, RNA in situ); 5 more
- tfe3a: (Segmentation:14-19 somites, RNA in situ); (Segmentation:5-9 somites, RNA in situ); 5 more
- slc39a1 (solute carrier family 39 member 1): (Gastrula:75%-epiboly, RNA in situ); (Segmentation:10-13 somites, RNA in situ); 8 more
- fga: (Segmentation:20-25 somites, RNA in situ); (Segmentation:14-19 somites, RNA in situ); 8 more
- phospho1: (Segmentation:10-13 somites, RNA in situ); (Gastrula:75%-epiboly, RNA in situ); 11 more
- cnn2: (Blastula:30%-epiboly, RNA in situ)
- mknk2a: (Segmentation:5-9 somites, RNA in situ); (Gastrula:90%-epiboly, RNA in situ); 10 more
- plod3 (procollagen-lysine, 2-oxoglutarate 5-dioxygenase 3): (Segmentation:5-9 somites, RNA in situ); (Segmentation:10-13 somites, RNA in situ); 1 more
- cacnb4b: (Segmentation:14-19 somites, RNA in situ) PMID:18682574
- sult2st1: (Segmentation:5-9 somites, RNA in situ); (Segmentation:14-19 somites, RNA in situ); 2 more
- pgm1: (Pharyngula:Prim-25, RNA in situ); (Pharyngula:Prim-5, RNA in situ); 6 more
- dennd6b: (Gastrula:Shield, RNA in situ); (Segmentation:14-19 somites, RNA in situ); 8 more
- guk1a: (Gastrula:Germ-ring, RNA in situ); (Gastrula:50%-epiboly, RNA in situ); 13 more
- slc1a4: (Pharyngula:Prim-25, RNA in situ); (Pharyngula:High-pec, RNA in situ); 2 more
- jag2a: (Segmentation:10-13 somites, RNA in situ) PMID:17555741
- phf20b: (Pharyngula:Prim-25, RNA in situ); (Segmentation:5-9 somites, RNA in situ); 9 more
- jag2b: (Segmentation:10-13 somites, RNA in situ) PMID:17555741
- g6pc1a.2: (Segmentation:20-25 somites, RNA in situ); (Pharyngula:Prim-5, RNA in situ); 11 more
- selenop: (Segmentation:5-9 somites, RNA in situ); (Pharyngula:Prim-15, RNA in situ); 7 more
- gpr137: (Gastrula:75%-epiboly, RNA in situ); (Segmentation:14-19 somites, RNA in situ); 9 more
- castor2: (Gastrula:Germ-ring, RNA in situ); (Gastrula:50%-epiboly, RNA in situ); 7 more
- hspb1: (Pharyngula:Prim-5, RNA in situ); (Pharyngula:Prim-25, RNA in situ); 4 more
- smtnl2: (Gastrula:90%-epiboly, RNA in situ); (Gastrula:Bud, RNA in situ); 5 more
- evplb: (Pharyngula:Prim-25, RNA in situ); (Segmentation:20-25 somites, RNA in situ); 4 more
- prdx5: (Segmentation:14-19 somites, RNA in situ); (Pharyngula:Prim-15, RNA in situ); 4 more
- hebp2: (Segmentation:1-4 somites, RNA in situ) PMID:21440679; (Pharyngula:Prim-25, RNA in situ) PMID:21440679
- fhl2b (four and a half LIM domains 2b): (Larval:Day 5, RNA in situ)
- stra6l (STRA6-like): (Segmentation:5-9 somites, RNA in situ) PMID:29176573
- zgc:152830: (Gastrula:50%-epiboly, RNA in situ); (Pharyngula:Prim-15, RNA in situ); 9 more
- im:7151033: (Segmentation:1-4 somites, RNA in situ); (Segmentation:14-19 somites, RNA in situ); 7 more
- syn3: (Blastula:High, RNA in situ) PMID:25239370; (Blastula:30%-epiboly, RNA in situ) PMID:25239370; 1 more
- rcan1a: (Segmentation:10-13 somites, RNA in situ); (Segmentation:20-25 somites, RNA in situ); 5 more
- trim16: (Gastrula:Germ-ring, RNA in situ); (Gastrula:90%-epiboly, RNA in situ); 4 more
- c7b: (Pharyngula:Prim-5, RNA in situ); (Segmentation:14-19 somites, RNA in situ); 13 more
- si:dkey-206l1.3: (Gastrula:50%-epiboly, RNA in situ); (Gastrula:Germ-ring, RNA in situ); 8 more
- agfg2: (Pharyngula:Prim-5, RNA in situ); (Segmentation:20-25 somites, RNA in situ); 7 more
- kdelr2a: (Pharyngula:Prim-15, RNA in situ); (Segmentation:1-4 somites, RNA in situ); 6 more
- bty: (Blastula:Sphere, RNA in situ) PMID:15890331; (Blastula:30%-epiboly, RNA in situ) PMID:15890331
- lcp1: (Pharyngula:Prim-25, RNA in situ) PMID:22132109; (Pharyngula:Prim-5, RNA in situ) PMID:22132109
- sec61a1a: (Gastrula:Bud, RNA in situ); (Segmentation:14-19 somites, RNA in situ); 1 more
- anxa1a: (Gastrula:Germ-ring, RNA in situ); (Gastrula:90%-epiboly, RNA in situ); 8 more
- bkgd: (Segmentation:14-19 somites, RNA in situ); (Segmentation:26+ somites, RNA in situ); 2 more
- apoa1b (apolipoprotein A1b): (Gastrula:90%-epiboly, RNA in situ) PMID:25633982; (Gastrula:Bud, RNA in situ) PMID:25633982; 8 more
- dusp4: (Gastrula:50%-epiboly, RNA in situ) PMID:29275993
- zgc:77439: (Pharyngula:Prim-5, RNA in situ); (Segmentation:14-19 somites, RNA in situ); 4 more
- dusp1: (Gastrula:75%-epiboly, RNA in situ); (Gastrula:Shield, RNA in situ); 10 more
- grnb: (Segmentation:14-19 somites, RNA in situ) PMID:16277664; (Pharyngula:Prim-5, RNA in situ) PMID:16277664; 1 more
- epb41l3b: (Segmentation:20-25 somites, RNA in situ); (Gastrula:75%-epiboly, RNA in situ); 13 more
- ly6m2 (lymphocyte antigen 6 family member M2): (Larval:Day 5, RNA in situ) PMID:26113395; (Larval:Day 4, RNA in situ) PMID:26113395; 1 more
- chchd10: (Segmentation:14-19 somites, RNA in situ)
- nr1h5: (Segmentation:20-25 somites, RNA in situ); (Segmentation:26+ somites, RNA in situ); 1 more
- casr: (Larval:Day 4, immunohistochemistry) PMID:24381181
- efnb1: (Segmentation:10-13 somites, RNA in situ); (Segmentation:5-9 somites, RNA in situ); 1 more
- vtnb: (Pharyngula:Prim-15, RNA in situ); (Pharyngula:Prim-25, RNA in situ); 6 more
- pja2: (Segmentation:5-9 somites, RNA in situ) PMID:28966725
- col6a2: (Pharyngula:Prim-5, RNA in situ); (Segmentation:20-25 somites, RNA in situ); 1 more
- amdhd2: (Pharyngula:Prim-5, RNA in situ); (Pharyngula:Prim-25, RNA in situ); 7 more
- scpep1: (Segmentation:20-25 somites, RNA in situ); (Gastrula:90%-epiboly, RNA in situ); 11 more
- dharma: (Gastrula:Shield, RNA in situ) PMID:10704853; (Gastrula:50%-epiboly, RNA in situ) PMID:10068636; 5 more
- fdps: (Segmentation:10-13 somites, RNA in situ); (Segmentation:5-9 somites, RNA in situ); 8 more
- glula: (Gastrula:Shield, RNA in situ); (Segmentation:1-4 somites, RNA in situ); 13 more
- palm1b: (Gastrula:Germ-ring, RNA in situ); (Gastrula:90%-epiboly, RNA in situ); 4 more
- esrp2: (Gastrula:Bud, RNA in situ); (Segmentation:10-13 somites, RNA in situ); 13 more
- abca1b: (Gastrula:50%-epiboly, RNA in situ); (Pharyngula:Prim-25, RNA in situ); 13 more
- degs1: (Gastrula:Bud, RNA in situ); (Gastrula:75%-epiboly, RNA in situ); 7 more
- ints14: (Hatching:Long-pec, RNA in situ) PMID:38292235
- ap3b1a: (Segmentation:14-19 somites, RNA in situ); (Segmentation:1-4 somites, RNA in situ); 2 more
- pth2ra: (Segmentation:5-9 somites, RNA in situ); (Segmentation:1-4 somites, RNA in situ); 1 more
- syn1: (Gastrula:Bud, RNA in situ) PMID:25239370; (Blastula:High, RNA in situ) PMID:25239370; 1 more
- lrrc15: (Segmentation:5-9 somites, RNA in situ); (Gastrula:75%-epiboly, RNA in situ); 7 more
- cahz: (Gastrula:50%-epiboly, RNA in situ); (Gastrula:Bud, RNA in situ); 7 more
- gclc: (Segmentation:14-19 somites, RNA in situ)
- ctssl: (Gastrula:Bud, RNA in situ); (Gastrula:75%-epiboly, RNA in situ); 13 more
- tram1: (Gastrula:Bud, RNA in situ); (Segmentation:20-25 somites, RNA in situ); 11 more
- hsd3b2 (hydroxy-delta-5-steroid dehydrogenase, 3 beta- and steroid delta-isomerase 2): (Gastrula:Bud, RNA in situ); (Gastrula:90%-epiboly, RNA in situ); 8 more
- fgb: (Hatching:Long-pec, RNA in situ); (Pharyngula:Prim-25, RNA in situ); 9 more
- cd164: (Segmentation:20-25 somites, RNA in situ); (Segmentation:1-4 somites, RNA in situ); 9 more
- znrf2a: (Pharyngula:Prim-5, RNA in situ); (Segmentation:26+ somites, RNA in situ); 11 more
- fuca1.1: (Gastrula:75%-epiboly, RNA in situ); (Gastrula:Bud, RNA in situ); 13 more
- tgfbr2b: (Segmentation:5-9 somites, RNA in situ); (Segmentation:1-4 somites, RNA in situ); 1 more
- si:dkey-126g1.9: (Gastrula:75%-epiboly, RNA in situ); (Gastrula:Shield, RNA in situ); 11 more
- cacnb4a: (Segmentation:5-9 somites, RNA in situ) PMID:18172207; (Segmentation:14-19 somites, RNA in situ) PMID:18682574
- mast1b: (Segmentation:10-13 somites, RNA in situ); (Gastrula:Shield, RNA in situ)
- im:7137633: (Gastrula:Shield, RNA in situ); (Segmentation:5-9 somites, RNA in situ); 13 more
- rbp5: (Pharyngula:Prim-25, RNA in situ); (Segmentation:14-19 somites, RNA in situ); 4 more
- xbp1: (Segmentation:14-19 somites, RNA in situ); (Segmentation:1-4 somites, RNA in situ); 2 more
- creld2: (Segmentation:26+ somites, RNA in situ); (Gastrula:90%-epiboly, RNA in situ); 13 more
- rhbg: (Segmentation:14-19 somites, RNA in situ)
- sec61a1b: (Gastrula:Germ-ring, RNA in situ); (Gastrula:50%-epiboly, RNA in situ); 8 more
- csrnp1b: (Gastrula:90%-epiboly, RNA in situ); (Gastrula:Shield, RNA in situ); 4 more
- nrp2b (neuropilin 2b): (Segmentation:10-13 somites, RNA in situ); (Segmentation:1-4 somites, RNA in situ); 1 more
- im:7138932: (Gastrula:90%-epiboly, RNA in situ); (Segmentation:14-19 somites, RNA in situ); 13 more
- fads2: (Pharyngula:Prim-5, RNA in situ) PMID:19615462
- slc27a2b: (Segmentation:10-13 somites, RNA in situ); (Segmentation:1-4 somites, RNA in situ); 2 more
- atp6v1ab (ATPase H+ transporting V1 subunit Ab): (Segmentation:14-19 somites, RNA in situ); (Segmentation:20-25 somites, RNA in situ); 4 more
- ldb2a: (Gastrula:Shield, RNA in situ) PMID:25665164
- caska: (Gastrula:Bud, RNA in situ); (Pharyngula:Prim-15, RNA in situ); 13 more
- nmnat1: (Gastrula:Bud, RNA in situ); (Gastrula:Shield, RNA in situ); 4 more
- gart: (Segmentation:1-4 somites, RNA in situ); (Pharyngula:Prim-15, RNA in situ); 13 more
- gnsb: (Gastrula:50%-epiboly, RNA in situ); (Segmentation:14-19 somites, RNA in situ); 8 more
- atp6v1g1 (ATPase H+ transporting V1 subunit G1): (Pharyngula:Prim-15, RNA in situ); (Segmentation:26+ somites, RNA in situ); 4 more
- anxa11b: (Pharyngula:Prim-15, RNA in situ); (Pharyngula:Prim-25, RNA in situ); 13 more
- optn: (Gastrula:Bud, RNA in situ); (Segmentation:5-9 somites, RNA in situ); 15 more
- kiaa0513: (Gastrula:50%-epiboly, RNA in situ); (Gastrula:75%-epiboly, RNA in situ); 4 more
- npc1: (Gastrula:90%-epiboly, RNA in situ); (Gastrula:90%-epiboly, RNA in situ) PMID:21576600; 17 more
- eif4ebp3l: (Segmentation:26+ somites, RNA in situ); (Segmentation:14-19 somites, RNA in situ); 2 more
- cpvl: (Segmentation:26+ somites, RNA in situ); (Pharyngula:Prim-25, RNA in situ); 7 more
- a2m2d: (Hatching:Long-pec, RNA in situ); (Pharyngula:High-pec, RNA in situ); 15 more
- gngt2a (G protein subunit gamma transducin 2a): (Gastrula:Shield, RNA in situ)
- sfrp1b: (Segmentation:10-13 somites, RNA in situ) PMID:16545988; (Segmentation:20-25 somites, RNA in situ) PMID:16545988; 1 more
- cndp2: (Gastrula:Bud, RNA in situ); (Segmentation:10-13 somites, RNA in situ); 8 more
- dgat2: (Larval:Protruding-mouth, RNA in situ) PMID:39510175
- adka: (Segmentation:20-25 somites, RNA in situ); (Pharyngula:Prim-5, RNA in situ); 3 more
- tlr4bb: (Pharyngula:Prim-25, RNA in situ); (Segmentation:26+ somites, RNA in situ); 3 more
- trpv6: (Larval:Day 4, RNA in situ) PMID:24893788; (Larval:Day 4, RNA in situ) PMID:24381181
- cyp27c1: (Segmentation:1-4 somites, RNA in situ); (Segmentation:5-9 somites, RNA in situ); 7 more
- pfklb: (Segmentation:26+ somites, RNA in situ); (Segmentation:20-25 somites, RNA in situ); 4 more
- rpia: (Pharyngula:Prim-15, RNA in situ); (Segmentation:14-19 somites, RNA in situ); 6 more
- st3gal8: (Segmentation:26+ somites, RNA in situ); (Pharyngula:Prim-5, RNA in situ); 5 more
- pleca: (Gastrula:75%-epiboly, RNA in situ); (Gastrula:90%-epiboly, RNA in situ); 4 more
- lamc1: (Gastrula:50%-epiboly, RNA in situ); (Segmentation:10-13 somites, RNA in situ); 7 more
- bcl2l10: (Gastrula:Shield, RNA in situ); (Segmentation:5-9 somites, RNA in situ); 9 more
- arl6ip5a: (Gastrula:Bud, RNA in situ); (Segmentation:14-19 somites, RNA in situ); 8 more
- adora2ab: (Gastrula:50%-epiboly, RNA in situ) PMID:19070682; (Pharyngula:Prim-25, RNA in situ) PMID:19070682; 3 more
- tnfaip8l2b: (Segmentation:10-13 somites, RNA in situ); (Gastrula:75%-epiboly, RNA in situ); 13 more
- cpeb4a: (Segmentation:10-13 somites, RNA in situ); (Gastrula:90%-epiboly, RNA in situ); 8 more
- slc38a7: (Gastrula:90%-epiboly, RNA in situ); (Gastrula:Germ-ring, RNA in situ); 8 more
- elovl5: (Pharyngula:Prim-25, RNA in situ); (Segmentation:20-25 somites, RNA in situ); 10 more
- vwa5a: (Pharyngula:Prim-25, RNA in situ); (Segmentation:10-13 somites, RNA in situ); 7 more
- npl: (Segmentation:10-13 somites, RNA in situ); (Segmentation:14-19 somites, RNA in situ); 2 more
- mgaa: (Gastrula:50%-epiboly, immunohistochemistry) PMID:24525188; (Blastula:30%-epiboly, immunohistochemistry) PMID:24525188; 2 more
- rbp4l: (Segmentation:1-4 somites, RNA in situ); (Segmentation:20-25 somites, RNA in situ); 7 more
- myb: (Segmentation:14-19 somites, RNA in situ)
- rabl6a (RAB, member RAS oncogene family-like 6a): (Pharyngula:Prim-5, RNA in situ); (Segmentation:20-25 somites, RNA in situ); 1 more
- soat1: (Segmentation:5-9 somites, RNA in situ) PMID:27936201; (Pharyngula:Prim-5, RNA in situ) PMID:27936201
- ppdpfa: (Segmentation:26+ somites, RNA in situ); (Pharyngula:Prim-5, RNA in situ); 3 more
- hspb12: (Gastrula:Germ-ring, RNA in situ) PMID:24140541; (Segmentation:1-4 somites, RNA in situ) PMID:24140541
- sb:eu956: (Segmentation:20-25 somites, RNA in situ); (Pharyngula:Prim-25, RNA in situ); 3 more
- acsl4b: (Segmentation:10-13 somites, RNA in situ); (Gastrula:50%-epiboly, RNA in situ); 13 more
- msmo1: (Larval:Day 4, RNA in situ) PMID:32430393; (Larval:Day 5, RNA in situ) PMID:32430393; 2 more
- mhc2dhb: (Segmentation:26+ somites, RNA in situ); (Segmentation:1-4 somites, RNA in situ); 5 more
- c9: (Segmentation:20-25 somites, RNA in situ); (Pharyngula:Prim-5, RNA in situ); 6 more
- anxa6: (Segmentation:5-9 somites, RNA in situ); (Gastrula:90%-epiboly, RNA in situ); 8 more
- zdhhc8b: (Gastrula:Germ-ring, RNA in situ); (Pharyngula:Prim-5, RNA in situ); 7 more
- apoa4a: (Pharyngula:Prim-15, RNA in situ); (Pharyngula:Prim-25, RNA in situ); 10 more
- creb3l3a: (Pharyngula:Prim-25, RNA in situ); (Segmentation:20-25 somites, RNA in situ); 10 more
- dpp7: (Gastrula:90%-epiboly, RNA in situ); (Segmentation:26+ somites, RNA in situ); 11 more
- icmt: (Pharyngula:Prim-5, RNA in situ); (Segmentation:5-9 somites, RNA in situ); 7 more
- glud1a: (Gastrula:Shield, RNA in situ); (Segmentation:10-13 somites, RNA in situ); 13 more
- lmbr1l: (Segmentation:20-25 somites, RNA in situ); (Segmentation:26+ somites, RNA in situ); 1 more
- blvrb: (Segmentation:26+ somites, RNA in situ); (Segmentation:20-25 somites, RNA in situ); 1 more
- zgc:158403: (Segmentation:20-25 somites, RNA in situ); (Segmentation:26+ somites, RNA in situ); 2 more
- pgd: (Segmentation:1-4 somites, RNA in situ); (Segmentation:5-9 somites, RNA in situ); 1 more
- tmem184a: (Segmentation:14-19 somites, RNA in situ); (Segmentation:20-25 somites, RNA in situ); 6 more
- pck2: (Gastrula:Bud, RNA in situ); (Pharyngula:Prim-25, RNA in situ); 13 more
- mcoln3b: (Pharyngula:High-pec, RNA in situ); (Pharyngula:Prim-25, RNA in situ); 15 more
- slc16a1b: (Segmentation:10-13 somites, RNA in situ); (Segmentation:14-19 somites, RNA in situ); 2 more
- fzd7a: (Gastrula:50%-epiboly, RNA in situ); (Gastrula:90%-epiboly, RNA in situ); 8 more
- prdm1a: (Gastrula:Germ-ring, RNA in situ); (Gastrula:Shield, RNA in situ); 6 more
- sfrp5: (Segmentation:14-19 somites, RNA in situ)
- eno3: (Segmentation:14-19 somites, RNA in situ)
- gapdh (glyceraldehyde-3-phosphate dehydrogenase): (Pharyngula:Prim-25, RNA in situ); (Segmentation:10-13 somites, RNA in situ); 7 more
- dnajb11: (Gastrula:Shield, RNA in situ); (Segmentation:1-4 somites, RNA in situ); 7 more
- igfbp5a: (Pharyngula:Prim-25, RNA in situ) PMID:20081093
- nr3c1: (Pharyngula:Prim-5, RNA in situ); (Segmentation:26+ somites, RNA in situ); 1 more
- entpd1: (Segmentation:10-13 somites, RNA in situ); (Gastrula:Germ-ring, RNA in situ); 7 more
- acp5a: (Segmentation:26+ somites, RNA in situ); (Gastrula:75%-epiboly, RNA in situ); 13 more
- itih2 (inter-alpha-trypsin inhibitor heavy chain 2): (Gastrula:90%-epiboly, RNA in situ); (Pharyngula:Prim-15, RNA in situ); 13 more
- ggcx (gamma-glutamyl carboxylase): (Segmentation:5-9 somites, RNA in situ); (Segmentation:14-19 somites, RNA in situ); 2 more
- apoa4b.3: (Segmentation:14-19 somites, RNA in situ) PMID:25633982; (Larval:Day 4, RNA in situ) PMID:25633982; 5 more
- mpc2a: (Pharyngula:Prim-5, RNA in situ); (Pharyngula:Prim-15, RNA in situ); 5 more
- smpd2a (sphingomyelin phosphodiesterase 2a): (Segmentation:14-19 somites, RNA in situ); (Segmentation:26+ somites, RNA in situ); 11 more
- uxs1: (Pharyngula:Prim-5, RNA in situ) PMID:20226781
- si:ch211-251f6.7: (Pharyngula:Prim-15, RNA in situ); (Pharyngula:Prim-25, RNA in situ)
- lpar1: (Gastrula:Shield, RNA in situ) PMID:27883058; (Gastrula:50%-epiboly, RNA in situ) PMID:27883058
- rbp4: (Hatching:Long-pec, RNA in situ) PMID:17945029; (Hatching:Long-pec, RNA in situ) PMID:18316031; 14 more
- fam13a: (Gastrula:75%-epiboly, RNA in situ); (Segmentation:5-9 somites, RNA in situ); 7 more
- eps8a: (Segmentation:26+ somites, RNA in situ); (Segmentation:5-9 somites, RNA in situ); 13 more
- shisa2a: (Segmentation:20-25 somites, RNA in situ); (Segmentation:26+ somites, RNA in situ); 4 more
- pdgfra: (Gastrula:Germ-ring, RNA in situ); (Gastrula:Shield, RNA in situ); 4 more
- cyp1a: (Segmentation:14-19 somites, RNA in situ)
- hao2: (Pharyngula:Prim-15, RNA in situ); (Segmentation:14-19 somites, RNA in situ); 7 more
- fahd2a: (Segmentation:26+ somites, RNA in situ); (Pharyngula:Prim-5, RNA in situ); 13 more
- c3a.1: (Hatching:Long-pec, RNA in situ); (Pharyngula:Prim-5, RNA in situ); 6 more
- ism1: (Gastrula:Shield, RNA in situ) PMID:33367974; (Gastrula:50%-epiboly, RNA in situ) PMID:33367974; 1 more
- shcbp1: (Gastrula:Germ-ring, RNA in situ); (Segmentation:1-4 somites, RNA in situ); 7 more
- gata5: (Gastrula:Germ-ring, RNA in situ) PMID:10580005; (Gastrula:Germ-ring, RNA in situ); 18 more
- vox: (Segmentation:10-13 somites, RNA in situ); (Segmentation:1-4 somites, RNA in situ); 3 more
- ctsk: (Pharyngula:Prim-15, RNA in situ); (Gastrula:Bud, RNA in situ); 14 more
- gsc: (Blastula:Sphere, RNA in situ); (Blastula:30%-epiboly, RNA in situ) PMID:16364286; 2 more
- ttpa: (Segmentation:5-9 somites, RNA in situ) PMID:32958954
- itga5: (Segmentation:20-25 somites, RNA in situ); (Segmentation:14-19 somites, RNA in situ); 4 more
- p4ha3: (Pharyngula:Prim-25, RNA in situ); (Segmentation:26+ somites, RNA in situ); 10 more
- flnba: (Segmentation:26+ somites, RNA in situ); (Pharyngula:Prim-5, RNA in situ); 1 more
- angptl3 (angiopoietin like 3): (Pharyngula:Prim-25, RNA in situ); (Pharyngula:Prim-15, RNA in situ); 8 more
- fbp1b: (Segmentation:10-13 somites, RNA in situ); (Segmentation:26+ somites, RNA in situ); 15 more
- otop1: (Segmentation:5-9 somites, RNA in situ); (Gastrula:50%-epiboly, RNA in situ); 7 more
- podxl (podocalyxin-like): (Pharyngula:Prim-5, RNA in situ); (Pharyngula:Prim-25, RNA in situ); 3 more
- cetp: (Hatching:Long-pec, RNA in situ); (Pharyngula:Prim-5, RNA in situ); 6 more
- gpx4a: (Pharyngula:Prim-5, RNA in situ); (Pharyngula:Prim-25, RNA in situ); 7 more
- rgcc: (Gastrula:Shield, RNA in situ); (Gastrula:Germ-ring, RNA in situ); 4 more
- jak2a: (Pharyngula:Prim-25, RNA in situ) PMID:10515866
- cebpd: (Segmentation:1-4 somites, RNA in situ); (Segmentation:26+ somites, RNA in situ); 7 more
- npc2.1: (Segmentation:5-9 somites, RNA in situ); (Segmentation:1-4 somites, RNA in situ); 17 more
- soat2: (Pharyngula:Prim-5, RNA in situ) PMID:27936201; (Segmentation:5-9 somites, RNA in situ) PMID:27936201; 1 more
- hexa: (Segmentation:26+ somites, RNA in situ); (Segmentation:20-25 somites, RNA in situ); 2 more
- bcas1: (Segmentation:10-13 somites, RNA in situ); (Gastrula:Bud, RNA in situ); 7 more
- zgc:136410: (Gastrula:Bud, RNA in situ); (Pharyngula:Prim-15, RNA in situ); 13 more
- cdh2: (Blastula:30%-epiboly, RNA in situ) PMID:17826762; (Gastrula:50%-epiboly, RNA in situ) PMID:17826762; 3 more
- rab7b: (Gastrula:Shield, RNA in situ); (Segmentation:10-13 somites, RNA in situ); 11 more
- mical2b: (Segmentation:10-13 somites, RNA in situ); (Pharyngula:Prim-5, RNA in situ); 13 more
- gadd45ga (growth arrest and DNA damage inducible gamma a): (Gastrula:90%-epiboly, RNA in situ); (Gastrula:Germ-ring, RNA in situ); 8 more
- ahcy: (Pharyngula:Prim-5, RNA in situ); (Pharyngula:Prim-25, RNA in situ); 3 more
- dao.2: (Pharyngula:Prim-5, RNA in situ)
- txnb: (Gastrula:Shield, RNA in situ); (Gastrula:Bud, RNA in situ); 11 more
- ap3m1: (Segmentation:14-19 somites, RNA in situ)
- apoeb: (Gastrula:Germ-ring, RNA in situ); (Gastrula:Bud, RNA in situ); 34 more
- nr0b2a: (Gastrula:Germ-ring, RNA in situ); (Segmentation:10-13 somites, RNA in situ); 11 more
- lgmn: (Segmentation:26+ somites, RNA in situ); (Segmentation:20-25 somites, RNA in situ); 1 more
- si:ch211-204c21.1: (Segmentation:26+ somites, RNA in situ); (Segmentation:20-25 somites, RNA in situ); 3 more
- dhcr24 (24-dehydrocholesterol reductase): (Segmentation:26+ somites, RNA in situ); (Pharyngula:Prim-25, RNA in situ); 4 more
- pdlim1: (Segmentation:5-9 somites, RNA in situ); (Segmentation:10-13 somites, RNA in situ); 1 more
- dhrs3b: (Gastrula:Germ-ring, RNA in situ); (Segmentation:10-13 somites, RNA in situ); 8 more
- zp2.6: (Pharyngula:Prim-5, RNA in situ); (Segmentation:20-25 somites, RNA in situ); 2 more
- nt5c2l1: (Segmentation:14-19 somites, RNA in situ)
- pitx2: (Blastula:30%-epiboly, RNA in situ) PMID:10662647
- cyp2y3: (Gastrula:Germ-ring, RNA in situ); (Gastrula:Shield, RNA in situ); 11 more
- plbd1a: (Pharyngula:Prim-5, RNA in situ); (Segmentation:26+ somites, RNA in situ); 11 more
- im:7138016: (Gastrula:90%-epiboly, RNA in situ); (Gastrula:Bud, RNA in situ); 4 more
- ctsc: (Pharyngula:Prim-25, RNA in situ); (Segmentation:10-13 somites, RNA in situ); 13 more
- gmppab: (Segmentation:10-13 somites, RNA in situ); (Segmentation:1-4 somites, RNA in situ); 2 more
- slc60a1a: (Segmentation:1-4 somites, RNA in situ); (Segmentation:5-9 somites, RNA in situ); 1 more
- tbl2 (transducin beta like 2): (Pharyngula:High-pec, RNA in situ); (Hatching:Long-pec, RNA in situ); 5 more
- pmepa1: (Segmentation:20-25 somites, RNA in situ); (Pharyngula:Prim-25, RNA in situ); 7 more
- rhov: (Gastrula:50%-epiboly, immunohistochemistry) PMID:20405038; (Segmentation:26+ somites, RNA in situ); 2 more
- pitpnaa: (Gastrula:Shield, RNA in situ); (Segmentation:10-13 somites, RNA in situ); 8 more
- tfa: (Pharyngula:Prim-25, RNA in situ); (Pharyngula:Prim-15, RNA in situ); 8 more
- fam110a: (Gastrula:Germ-ring, RNA in situ); (Gastrula:Bud, RNA in situ); 4 more
- ftr82: (Gastrula:Shield, RNA in situ); (Pharyngula:Prim-5, RNA in situ); 9 more
- gatm: (Pharyngula:Prim-5, RNA in situ); (Segmentation:14-19 somites, RNA in situ); 13 more
- sb:cb128: (Segmentation:14-19 somites, RNA in situ); (Gastrula:50%-epiboly, RNA in situ); 8 more
- im:7138446: (Segmentation:20-25 somites, RNA in situ); (Segmentation:26+ somites, RNA in situ); 3 more
- cfhl2: (Pharyngula:Prim-15, RNA in situ); (Segmentation:20-25 somites, RNA in situ); 5 more
- wnt8a: (Blastula:Sphere, RNA in situ) PMID:20978132
- ca2: (Pharyngula:Prim-5, RNA in situ) PMID:29738878; (Larval:Protruding-mouth, RNA in situ) PMID:29738878; 2 more
- rhof: (Pharyngula:Prim-5, RNA in situ); (Segmentation:20-25 somites, RNA in situ); 5 more
- dhrs13b.1 (dehydrogenase/reductase 13b, tandem duplicate 1): (Pharyngula:Prim-15, RNA in situ); (Segmentation:20-25 somites, RNA in situ); 7 more
- pttg1ipb: (Segmentation:10-13 somites, RNA in situ); (Segmentation:14-19 somites, RNA in situ); 11 more
- atp6ap1b: (Segmentation:10-13 somites, RNA in situ); (Hatching:Long-pec, RNA in situ); 9 more
- tgfb1a: (Segmentation:26+ somites, RNA in situ) PMID:32709934
- mcf2la: (Segmentation:10-13 somites, RNA in situ) PMID:23159952
- micall1a: (Larval:Protruding-mouth, RNA in situ) PMID:21035094
- spi1b: (Pharyngula:Prim-15, RNA in situ); (Pharyngula:Prim-25, RNA in situ); 3 more
- wu:fb80a07: (Pharyngula:Prim-25, RNA in situ); (Segmentation:5-9 somites, RNA in situ); 4 more
- lmbrd2a: (Segmentation:5-9 somites, RNA in situ); (Segmentation:10-13 somites, RNA in situ); 1 more
- fbxo32: (Gastrula:Bud, RNA in situ); (Segmentation:10-13 somites, RNA in situ); 7 more
- shmt1: (Segmentation:14-19 somites, RNA in situ); (Segmentation:26+ somites, RNA in situ); 5 more
- mxtx1: (Segmentation:5-9 somites, RNA in situ); (Segmentation:10-13 somites, RNA in situ); 10 more
- bora: (Gastrula:Germ-ring, RNA in situ); (Gastrula:50%-epiboly, RNA in situ); 8 more
- rgs4: (Segmentation:26+ somites, RNA in situ); (Segmentation:5-9 somites, RNA in situ); 7 more
- prps1a: (Segmentation:14-19 somites, RNA in situ); (Pharyngula:Prim-25, RNA in situ); 5 more
- alpi.2: (Pharyngula:Prim-15, RNA in situ); (Gastrula:Shield, RNA in situ); 16 more
- septin9a: (Gastrula:Bud, RNA in situ); (Gastrula:Shield, RNA in situ); 4 more
- pld2: (Gastrula:75%-epiboly, RNA in situ); (Gastrula:90%-epiboly, RNA in situ); 4 more
- afp4: (Blastula:30%-epiboly, RNA in situ) PMID:25013380; (Gastrula:Shield, RNA in situ) PMID:25013380; 5 more
- ugcg: (Gastrula:Bud, RNA in situ); (Segmentation:1-4 somites, RNA in situ); 7 more
- ces2a: (Pharyngula:Prim-5, RNA in situ); (Segmentation:5-9 somites, RNA in situ); 7 more
- abat: (Pharyngula:Prim-5, RNA in situ); (Segmentation:26+ somites, RNA in situ); 1 more
- hey1: (Segmentation:1-4 somites, RNA in situ); (Segmentation:10-13 somites, RNA in situ); 1 more
- slc37a4a: (Pharyngula:Prim-25, RNA in situ); (Segmentation:14-19 somites, RNA in situ); 9 more
- suclg2: (Pharyngula:Prim-15, RNA in situ); (Segmentation:20-25 somites, RNA in situ); 7 more
- rbp2b: (Pharyngula:High-pec, RNA in situ) PMID:15509725
- si:ch211-201h21.5: (Pharyngula:Prim-25, RNA in situ); (Pharyngula:Prim-15, RNA in situ)
- rbp7a: (Gastrula:90%-epiboly, RNA in situ) PMID:26618989; (Gastrula:Shield, RNA in situ) PMID:26618989; 2 more
- slc2a2: (Pharyngula:Prim-5, RT-PCR) PMID:19776250; (Larval:Protruding-mouth, RT-PCR) PMID:19776250; 1 more
- im:7154813: (Segmentation:5-9 somites, RNA in situ); (Pharyngula:Prim-5, RNA in situ); 13 more
- acsl5: (Segmentation:1-4 somites, RNA in situ); (Segmentation:5-9 somites, RNA in situ); 13 more
- stard3: (Segmentation:10-13 somites, RNA in situ); (Gastrula:50%-epiboly, RNA in situ); 8 more
- ppp1r3ca (protein phosphatase 1, regulatory subunit 3Ca): (Gastrula:Shield, RNA in situ); (Gastrula:Bud, RNA in situ); 4 more
- sardh (sarcosine dehydrogenase): (Pharyngula:Prim-25, RNA in situ); (Pharyngula:Prim-15, RNA in situ); 4 more
- atg3: (Segmentation:20-25 somites, RNA in situ); (Pharyngula:Prim-15, RNA in situ); 3 more
- syn2b: (Blastula:30%-epiboly, RNA in situ) PMID:25239370; (Blastula:High, RNA in situ) PMID:25239370; 1 more
- ctnnb1: (Gastrula:75%-epiboly, immunohistochemistry) PMID:18045845
- cpn1: (Gastrula:75%-epiboly, RNA in situ); (Gastrula:50%-epiboly, RNA in situ); 4 more
- scarb1: (Gastrula:Germ-ring, RNA in situ); (Gastrula:Shield, RNA in situ); 7 more
- vmp1 (vacuole membrane protein 1): (Segmentation:5-9 somites, RNA in situ); (Segmentation:14-19 somites, RNA in situ); 8 more
- sesn3: (Segmentation:14-19 somites, RNA in situ); (Segmentation:5-9 somites, RNA in situ); 11 more
- sb:cb185: (Segmentation:5-9 somites, RNA in situ); (Pharyngula:Prim-5, RNA in situ); 5 more
- cebpa: (Gastrula:Germ-ring, RNA in situ); (Gastrula:Shield, RNA in situ); 12 more
- acsl1b: (Segmentation:5-9 somites, RNA in situ); (Pharyngula:Prim-25, RNA in situ); 15 more
- im:7139520 (im:7139520): (Pharyngula:Prim-5, RNA in situ); (Segmentation:20-25 somites, RNA in situ); 7 more
- lmo4b: (Gastrula:50%-epiboly, RNA in situ); (Gastrula:Shield, RNA in situ); 4 more

Identifier: ZFA:0000088
Synonyms: periblast; YSL
Parent terms: is a anatomical entity; is a embryonic structure
Child terms with annotated genes: external yolk syncytial layer (12); internal yolk syncytial layer (9); organizer inducing center (5)
